resistance to chemicals: absent (ethidium bromide)
Saccharomyces cerevisiae S288C, Saccharomyces Genome Database phenotype annotations

Parent terms: is a resistance to chemicals: absent

Genes whose perturbation gives this phenotype (1):
- TIM54 (Tim22-complex subunit TIM54): null, classical genetics, YPD PMID:28814504
